Organism: Dictyostelium discoideum
Source: Gene Ontology annotations
Aspect: cellular component
Evidence codes: IBA biological aspect of ancestor

Genes annotated directly (1):
- tubC (gamma tubulin): part of, IBA

GO term: gamma-tubulin ring complex
A complex of gamma tubulin and associated proteins thought to be formed by multimerization of gamma-tubulin small complexes. An example of this structure is found in Schizosaccharomyces pombe.
Identifier: GO:0000931
Synonyms: gamma-TuRC
Parent terms: is a gamma-tubulin complex
